Proximal 3p25.3 microdeletion syndrome
Homo sapiens, Orphanet rare diseases and associated genes

3p25.3 microdeletion syndrome is a rare chromosomal anomaly characterized by intellectual disability, epilepsy or EEG abnormalities, poor speech, ataxia, and stereotypic hand movements.

Identifier: ORPHA:435638
Parent terms: is a Partial deletion of the short arm of chromosome 3 syndrome; is a Rare syndromic intellectual disability without multiple congenital anomalies/dysmorphic syndrome

Associated genes (2):
- SLC6A11 (solute carrier family 6 member 11): role in the phenotype, PMID:25256099
- SLC6A1 (solute carrier family 6 member 1): role in the phenotype, PMID:25256099
